microRNA set: MRPL3
Species: Homo sapiens
Database: miEAA, NPInter precursor

microRNAs (5):
- hsa-mir-29c
- hsa-mir-107
- hsa-mir-451a
- hsa-mir-6838
- hsa-mir-24-1
